Phenotype: adult olfactory receptor neuron Or83c
Species: Drosophila melanogaster
Database: FlyBase phenotype annotations (phenotypic class, or the anatomical structure affected)
Description: Adult olfactory receptor neuron (ORN) that expresses Or83a (Benton et al., 2025). Its dendrite transduces signals from antennal intermediate sensillum ai2 (Benton et al., 2025). It responds to farnesol (Ronderos et al., 2014). It innervates antennal lobe glomerulus DC3, bilaterally (Benton et al., 2025). It develops from an Nab precursor (Benton et al., 2025). There are approximately 15 of these on each side (Grabe et al., 2016; Benton et al., 2025).
Identifier: FBbt:00067047
Synonyms: adult ORN Or83c; odorant receptor neuron Or83c; ORN (Or83c); ORN ai2A; ORN_DC3
Parent terms: is a antennal olfactory receptor neuron of intermediate sensillum; is a bilateral antennal lobe receptor neuron

Genes whose perturbation gives this phenotype (5):
- ham (hamlet): ham<1> (somatic clone) PMID:22197833
- Or83c (Odorant receptor 83c): Or83c<MB11142> PMID:31492805
- nub (nubbin): nub<2> PMID:17220884
- Sema1a (Semaphorin 1a): Sema1a<k13702> (cell non-autonomous, somatic clone) PMID:17224402
- PRL-1 (PRL-1 phosphatase): PRL-1<2> PMID:31048465
